MP_ABNORMAL_GAIT
Mus musculus, MSigDB 2026.2.Mm, Mammalian Phenotype Ontology

abnormal pattern of movement of the limbs of animals, characterized by elements of progression, stability, speed and length over the ground

Exact source: MP:0001406

Members (522):
Col1a1, Ryk, Ndrg1, Gtf2ird1, Htt, Stxbp5, Twist1, Fxr1, Chchd10, Dnm3os, Vipr1, Caskin1, Elmod1, Prdm4, Borcs7, Uchl1, Trak1, Ccr10, Hnrnph2, Plcz1, Ppt1, Aifm1, Ap5z1, Mysm1, Slc4a10,
Gdap1, Lipi, Zic5, En1, Hoxa2, Dock3, Hexb, Bckdk, Elmod2, Bean1, Mdga2, Atp13a2, Psap, Kel, Zfp39, Tor1a, Gal3st1, Nrxn2, Nek7, Hcn1, Armh4, Hsd17b4, Reep1, Dctn1, Npas3,
Cstb, Dixdc1, Scyl1, Zfp212, Il17ra, Usp22, Opa3, Polr3a, Pde1a, Slc9a1, Pthlh, Mecp2, Rabgap1, Vps13a, Hmbs, Hcrt, Atp2b1, Stat1, Ndufa10, Twsg1, Mpz, Arvcf, Wdr81, Faf1, Cyba,
Agl, Cbln1, Ankfy1, Slc6a3, Musk, Zmpste24, Smn1, Setdb2, Grm1, Gosr2, Nox3, Hells, Micu1, Atp5mg, Stub1, Psmc2, Slc6a5, Cacng2, Qki, Klhl1, Nnt, Spast, Cntn1, Fgf22, Clstn3,
Hmox2, Ebf2, Pdia6, Msra, Fus, Ethe1, Kcnma1, Cacna1b, Epb41l3, Gaa, Clic5, Ndufs4, Uhrf1, Sox14, Adnp, Pink1, Glra1, Txlna, Slc26a4, Golt1b, Tk2, Cp, Ostm1, Aktip, Slc12a5,
Pcdha9, Wnt7a, Bahcc1, Shank3, Acy1, Iigp1c, Dlg5, Hoxd10, Scn8a, Vps35, Tuba8, Pla2g6, Mtm1, Dnah5, Rnd3, Marveld1, Ctsf, Kcna1, Scn1a, Cdh23, Tubb4a, Cwh43, Svop, Ndrg4, Frrs1l,
Mir34a, Sirt4, Fgf14, Zfyve26, Lrrk1, Kif14, Prmt8, Cntnap1, Brip1, Fcgr3, Sod1, Btd, Gbx1, Unc5c, Zfp287, Snca, Rccd1, Wnt1, Ube4b, Baiap2l2, Zscan5b, Errfi1, Sgcg, Gnptab, Map2k2,
Arpc5l, Nedd4, Mmp14, Zbtb16, Ubap1, Ccr2, Nptn, Dnm2, Prx, Plp1, Pcdh15, Plcb4, Rgn, Pou4f3, Cftr, Taco1, Inhbb, Tbp, Hcn2, Oca2, Slc12a6, Acan, Lpin1, Zfp423, Sult4a1,
Pcdh10, Gabbr1, Gsk3a, Atp8a2, Ppp4r3b, Espn, Immt, Egr2, Dscam, Lyn, Gpr156, Mstn, Morc2a, Atxn3, Eif4e3, Phyh, Suco, Ank, Gpr22, Gars1, Cd300a, Ppfia2, Foxb1, Aspa, Zfp830,
Washc4, Neb, Adcy1, Atp2b2, Sez6l, Clcn3, Hal, Map1b, Hoxb8, Slurp1, Ank3, Arsb, Barx2, Slc17a5, Myh4, Hprt1, Snapc1, Scrib, Gusb, Clcn1, Sacs, Stx6, Cnp, Syt4, Zfp106,
Ube3c, Ip6k3, Hnrnpu, Lamb1, Tent5a, Trim44, Cln3, Shank1, Ass1, Myo6, Krt90, Gulo, Plaa, Cplx2, Pole4, Napa, Thap1, Dmrt3, Sgce, Rorb, Dync1li1, Hipk2, Th, Large1, Bace1,
Dab1, Mir199a-2, Car8, Drd2, Aga, Atxn7, Spg11, Cldn19, Ugt8a, Cacna1g, Fbxo41, Slc5a5, Tpp1, Gpr33, Bbs5, Mettl3, Cacnb4, Hexa, Pex2, Atcay, Arx, Myo7a, Ifnar1, Ppp2r5c, Hgsnat,
Dst, Marco, Tox2, Atxn1, Bicd2, Lyst, Spart, Jam3, Tmem63a, Ptprr, P2rx5, Pmp22, Atrn, Gnao1, Rnf170, Cyb561, Timp2, Gabrg2, Rgl3, Ube2b, Esyt1, Sod2, Gpbp1, Lepr, Nemf,
Idua, Pi4k2a, Dok7, Npc1, Atp7a, Hspg2, Glrb, Prkcg, Asah1, Col1a2, Kcnj6, Kl, Kcnb1, Nacc1, Acbd5, Phex, Mirc35hg, Lrig3, Hfe, Kcnn2, Meox2, Ddhd2, Fzd4, Gria1, Dgkg,
Ctsa, Plpp7, Dcc, Dync1h1, Prex2, Sema3f, Pbrm1, Nacc2, Trim39, Pycr2, Kcne1, Cpe, Tfrc, Flnb, Sptbn2, Cacna1a, Ngfr, Fgfr3, Mei1, Slc25a12, Clp1, Kcnd3, Fbn2, Ptchd1, Kcnq1,
Scn4b, Samd4, Cast, Zic1, Whrn, Atm, Bmal1, Nab2, Myo5a, Epha4, Ireb2, Efl1, Tecpr2, Trpc3, Cimap1d, Arsa, Prkn, Cit, Enpp1, Mfn2, Elp2, Ciz1, Ftl1, Lrrc56, Myo9a,
Rab18, Grin3b, Slc6a2, Klhl17, Frmd6, Lama2, Vegfa, Afg3l2, Fig4, Mcoln1, Tmc1, Npepps, Neu1, Egr3, Vdr, Park7, Lefty1, Tubb2a, Apc2, Tbc1d7, Selenop, Emc10, Kmt2d, Mbp, Ube3a,
Tnfrsf11b, Sorl1, Npr2, Rora, Pigg, Dapk1, Galc, Reln, Polg, Atp1a3, Efnb3, Cmas, Prepl, Grid2, Msi2, Lingo3, Mpzl2, Atl1, Canx, Gas1, Hhatl, Skor2, Ngf, Runx3, Atoh1,
Cldn11, Ids, Pparg, Ighmbp2, Rac3, Cacna2d2, Pou3f4, Cyp19a1, Mtmr2, Hip1, Ntsr2, Brinp2, Lmna, Cav1, Itsn1, Atn1, Gipr, Chrnb1, Usp31, Foxa2, Bscl2, Dnm1, Cend1, Gde1, Strbp,
Tbx10, Vps54, Gdf5, Htra2, Gan, Dmd, Mboat7, Sptbn4, Pgam5, Babam2, Akr1c14, Stard9, Atp5mk, Nwd1, Prg4, Cerk, Tex21, Gt(ROSA)26Sor, Epg5, Thoc2, Elp1, Psma5, Mag, Hoxc8, Rnf10,
Minar2, Tmem51, Acads, Herc1, Coq9, Pura, Kcna2, Trp53bp2, Sirt3, Arl6ip1, Casp3, Poc1a, Stk3, Glb1, Chn1, Tcf4, Ky, Ache, Smoc1, Cfap276, Mir96, Ift56
